TISSUES Curated 2025
Organism: Homo sapiens
Source: Enrichr
Each entry lists genes or proteins expressed in a tissue or cell type.

## PULMONARY ARTERY
Genes: TBC1D8B, ENSA, KCNMA1, TSC22D3, NOX4, TCEANC, ANP32E, SMAD7

## RENAL CORTEX
Genes: SLC9A3, ENPEP, SLC17A1, SLC22A2, SLC3A1, TRPV4, PAX2

## RESPIRATORY MUCOSA
Genes: BPIFB1, DNAH11, DNAH9, SCNN1D, SCNN1A, LCN1, UGT2A2, S100A12

## RETICULOCYTE
Genes: ADD1, DMTN, EPB41, EPB42, KIF20B, ADD2, BLVRB, CD44

## RHEUMATOID ARTHRITIS DISEASE SPECIFIC SYNOVIAL TISSUE
Genes: CILP2, MMP19, PLA2G2A, GALNT18, PCOLCE2, CTSC

## SCIATIC NERVE
Genes: CNTF, SH3TC2, MYH14, KLKB1, SBF2

## SEMINAL PLASMA
Genes: PPP6R3, SPOCK1, WFDC2, LTF, PAEP, PTGDS

## SEMINOMA CELL
Genes: RCL1, GIN1, SLC30A6, ETV1, PUS7L, BLTP1, ZNF28

## SUBMANDIBULAR GLAND
Genes: BPIFB1, CST4, SPRR3, SMR3B, RPL22, LPO, ST3GAL1, MUC7

## SYNOVIA
Genes: ACAN, SLC15A3, PLA2G2A, TIMP1, TIMP2

## SYNOVIAL SARCOMA CELL
Genes: RBM14-RBM4, SS18, ALKBH1, SSX1, SSX2, SSX2B

## THYMOCYTE
Genes: EXOSC10, TCF7L2, TNFSF11, PLCG1, CD99L2, GRB2, TRAIP, TRIM21

## TRACHEOBRONCHIAL EPITHELIUM
Genes: BPIFA1, DHRS9, MUC5B, DNAH7, MUC5AC

## URINARY BLADDER EPITHELIUM
Genes: UPK1B, PSCA, LYPD3, P3H4, UPK3A

## VESTIBULAR LABYRINTH
Genes: GSDME, OTOR, KCTD12, SLC26A5, COCH

## VESTIBULAR SYSTEM
Genes: GSDME, OTOR, KCTD12, SLC26A5, COCH

